Structure: MSp
Species: Caenorhabditis briggsae
Database: WormBase anatomy annotations
Description: embryonic cell
Identifier: WBbt:0005912
Parent terms: is a embryonic cell

Genes expressed here (1):
- Cbr-pop-1 (Protein CBR-POP-1): WBPaper00032323
